cardiac ventricle development (GO:0003231)
Rattus norvegicus, miEAA, GO Annotations indirect mature

microRNAs (2):
rno-miR-145-5p, rno-miR-9a-5p
